spinocerebellar ataxia 6
Xenopus laevis, Alliance of Genome Resources disease annotations

An autosomal dominant cerebellar ataxia that is characterized by progressive ataxia, has material basis in mutation in the CACNA1A gene.

Identifier: DOID:0050956
Synonyms: SCA6; spinocerebellar ataxia type 6
Parent terms: is a autosomal dominant cerebellar ataxia
Evidence codes: IEA electronic annotation

Associated genes (2):
- cacna1a.L (calcium channel, voltage-dependent, P/Q type, alpha 1A subunit L homeolog): implicated via orthology, IEA based on CACNA1A (Hsa)
- cacna1a.S (calcium channel, voltage-dependent, P/Q type, alpha 1A subunit S homeolog): implicated via orthology, IEA based on CACNA1A (Hsa)
